Organism: Homo sapiens
Source: CellMarker 2.0
Tissue: Blood
Condition: normal

Marker genes (5):
- CD19 (CD19 molecule): experiment (PMID 30953609, 34488453, 35386690)
- CD24 (CD24 molecule): experiment (PMID 30953609, 34488453)
- CD27 (CD27 molecule): experiment (PMID 30953609)
- CD38 (CD38 molecule): experiment (PMID 34488453)
- IL10 (interleukin 10): reported as IL-10; experiment (PMID 35386690)

Cell type: Regulatory B(Breg) cell, Blood
Cell Ontology: CL:0000969
Papers: Partial remission and early stages of pediatric type 1 diabetes display immunoregulatory changes. A pilot study. Translational research : the journal of laboratory and clinical medicine 2019 (PMID 30953609) | Immunological Profiling of COVID-19 Patients with Pulmonary Sequelae. mBio 2021 (PMID 34488453) | Baseline Inflammatory Status Reveals Dichotomic Immune Mechanisms Involved In Primary-Progressive Multiple Sclerosis Pathology. Frontiers in immunology 2022 (PMID 35386690)
